Disease: hyperekplexia 2
Species: Xenopus tropicalis
Database: Alliance of Genome Resources disease annotations
Description: A hyperekplexia that has material basis in compound heterozygous or homozygous mutation in the GLRB gene on chromosome 4q32.
Identifier: DOID:0060697
Synonyms: GLRB-RELATED CONDITION; HKPX2
Parent terms: is a autosomal recessive disease; is a hyperekplexia
Evidence codes: IEA electronic annotation

Associated genes (1):
- glrb (glycine receptor beta): implicated via orthology, IEA based on GLRB (Hsa), Glrb (Mmu)
